Organism: Rattus norvegicus
Source: Gene Ontology annotations
Aspect: molecular function
Evidence codes: IEA electronic annotation; ISO sequence orthology

Genes annotated directly (4):
- Fads2: enables, IEA; ISO
- Scd2: enables, IEA
- Scd3: enables, IEA
- Scd4: enables, IEA

Further genes annotated to more specific terms (2):
Fads1, Scd

GO term: acyl-CoA desaturase activity
Catalysis of the reaction: acyl-CoA + reduced acceptor + O2 = desaturated-acyl-CoA + acceptor + 2 H2O.
Identifier: GO:0016215
Parent terms: is a oxidoreductase activity, acting on paired donors, with oxidation of a pair of donors resulting in the reduction of molecular oxygen to two molecules of water
Child terms with annotated genes: stearoyl-CoA 9-desaturase activity (5); acyl-CoA 6-desaturase activity (2); palmitoyl-CoA 9-desaturase activity (4); acyl-CoA (8-3)-desaturase activity (1)
